Disease: arrhythmogenic right ventricular dysplasia 12
Species: Rattus norvegicus
Database: Rat Genome Database disease ontology annotations
Description: An arrhythmogenic right ventricular dysplasia that has material basis in heterozygous mutation in the gene encoding junction plakoglobin (JUP) on chromosome 17q21.
Identifier: DOID:0110083
Synonyms: arrhythmogenic right ventricular cardiomyopathy 12; ARVC12; ARVD12; familial arrhythmogenic right ventricular dysplasia 12
Parent terms: is a arrhythmogenic right ventricular cardiomyopathy; is a autosomal dominant disease
Evidence codes: ISO sequence orthology; ISS sequence or structural similarity

Genes annotated directly (1):
- Jup (junction plakoglobin): ISO from CTD; ISO from OMIM; ISO from ClinVar PMID:10902626; 1 more
